Organism: Homo sapiens
Source: ChEA3 tissue library, colon
Content: genes co-expressed with the factor in samples of this tissue

Co-expressed genes (300):
NCBP2AS2, IMP3, MED31, TPM3P1, LRRC47, NUDT8, DPP3, RNF181, BOLA2B, TMEM126A, MAIP1, GAPDHP2, HGH1, ANKRD39, DHRS7B, HSD17B10, UQCR10, CLVS1, LRPAP1, TMA16, MRPL32, NOG, NDUFC1, POLE4, TIMM10B,
GAPDHP40, RP11-1021N1.1, CSTF1, TMX2-CTNND1, EFNA4, RP5-862P8.3, AGTRAP, LSM2, LTC4S, SMIM22, GAPDHP63, SPDEF, ING2, SPSB1, RNF121, PRMT7, RPS15AP6, IFI27L2, PDCL, RPL36AL, CNFN, IGKV1-12, IL31RA, POLR2L, LEMD3,
HINT2, ZBTB49, MED30, RWDD3, SNAP23P1, KRT84, ARV1, AC096664.1, WDR20, C19orf25, NDUFB4P1, TMED9, RP11-16L9.1, IGHMBP2, ANXA2P2, SMUG1, ABI3, SPATC1L, DEDD, IGKV1-33, IL9R, SPTSSA, TZMP1, U2AF1, DYNLT2B,
SIK3, ACTL10, CKLF, GSTP1, IER3IP1, AGK, SNAPC5, HEATR3, CD320, ACOX3, ATP5PO, OCIAD2, IKBKB, LHPP, CIB1, PRRT3, DCTPP1, TBL2, SDR39U1, C15orf61, SLC66A3, RP5-878I13.1, MESD, PABPN1, C5orf15,
VRK3, CLYBL, C11orf52, COX7A2, RCE1, MTCO1P15, BCKDHA, ATP6V1G1, METTL25, CHMP2B, ZSWIM4, PSMG2, NDUFB2, ATP6V1F, HIC1, MANBAL, GOT2, FAAH, TEFM, TFF3, PLA2G10, NOXO1, IL32, MRPS18C, SLC35E4,
MGST2, AAMP, CDC123, PDCD2L, MYL12B, PIP4P2, ZDHHC4, DHRSX, TMEM25, WDR48, TOR1A, KRT18P34, TRBV9, CRBN, TYROBP, PTGER2, COX8A, KRT18P31, RP11-599B13.6, NALF1, BLNK, PRR34, MED10, XXBAC-BPG181M17.5, COX16,
ANAPC11, RAB7B, ZNF209P, RP11-567M21.3, SHPK, UBA3, CD58, KRT8P43, HSD17B1, KRTCAP2, OCEL1, C8orf88, AC006509.7, RPP25, RABAC1, RP11-111K18.1, IGFALS, TMEM11, SHLD3, MRPS6, SENP8, KRT8P34, ESPNP, PPIB, RP11-220D10.1,
SIGIRR, SFN, GOLGA2P10, SLC38A12, PCMT1, PPM1N, TCEA1, MARK2, PIP5KL1, DHRS7, ACBD3, EPDR1, GPR108, UNK, CCDC107, GLRX3, RPL35, CWC15, IL2RG, MED29, RAB19, BSCL2, PMS2P7, TMEM131L, CASP9,
CCL7, APOBEC3D, LGMN, UBE2N, NEUROD2, GEMIN7, RBM42, HSPBP1, ZMAT5, EIF1, PSMB5, PCSK1N, C11orf24, RP11-25H11.1, R3HCC1L, HSPB1P1, CREB3L4, SCAMP3, ELOB, TLDC2, KIAA0513, KRT8P46, PRKRA, TAF1B, MRPL4,
DDX43, ADPGK, ATG5, MTCO2P12, CTB-134H23.3, TSLIG2, SLC25A38, RBM45, FAM174C, PPIC, NTRK1, AIG1, AIF1, ATP5MG, TMEM35B, SRPRA, FBXO21, ARFRP1, SNRPF, GALK1, FKBP1C, C16orf89, TMEM238L, GABBR2, RRAS,
IGSF8, C1QTNF12, SDF2L1, CTDSPL2, ABRAXAS2, INTS15, XYLB, NICOL1, NLE1, HMGN5, KRT18P14, PPP2R1B, AP000687.1, DNASE2, RNF130, LRTM1, SMNDC1, HSPA14, SELENOM, VPS37B, SCGB2A1, RP3-417G15.1, NPM1P39, RPS15, KLHL32,
NPAT, TOR3A, WDFY1, SPIN2B, ABHD14A-ACY1, CCDC34, NTNG1, RPL7P59, COX17, XYLT2, ANXA2P1, CNGA1, DEGS2, HOXA11, FDX1, SLC26A6, RPS2P32, SMIM11B, TMEM92, ERICH1, IKBKG, GGT6, POLR3GL, CH17-270A2.2, DNAJB6

Transcription factor: THAP7 (THAP domain containing 7)
